node
Homo sapiens, Harmonizome dataset TISSUES Text-mining Tissue Protein Expression Evidence Scores

The point on a stem at which leaves and buds are attached. (BRENDA Tissue and Enzyme Source Ontology, BTO_0001156)

Set type: tissue
Association: protein-tissue associations from automated text-mining of biomedical literature
Measurement: association by text-mining

Genes (23):
ATN1, HMGA2, RBBP7, NDUFAB1, SIN3A, COCH, HHAT, MTA1, CRYGD, PDX1, FOXD3, NANOG, PITX1, IRF4, GUSB, DICER1, HDAC1, GSTM1, MNX1, MDM2, HDAC9, SLC2A1, CTSD
